Organism: Homo sapiens
Source: Enrichr library GWAS Catalog 2025
Set type: genes mapped to variants associated with a trait
Resource: https://www.ebi.ac.uk/gwas

Genes (1155):
APC, GON4L, ABLIM3, NUDT3, ZBTB6, EP400, TANGO6, BUB3, MAP2, MRAS, WNT7B, FGF2, LCT, GTF3A, PPARG, SDSL, ATAD3C, CDC14C, MYL2, SLC27A4, HMGCR, VPS52, NRXN1, SYT4, KCNE4,
SUCLG2, WNK1, ATAD5, NPRL2, BAG5, CPNE8, TSPAN1, BCL2, CCL3L3, DHX36, ZZZ3, OAS1, COX8C, PTPN2, DHH, TAFA2, GRID1, DPM2, GPR139, KCNJ11, CREB1, AKAP10, RELB, SP2, EIF4G1,
NCKAP5L, BDNF, ZBTB35, URM1, SPMIP7, CIZ1, GEMIN7, ZPR1, OLFM4, ITGB3, SLIT3, DHRS7B, ADGRB2, FBRSL1, AP1AR, CXCL12, TMEM9B, RPGRIP1L, RPRML, TBC1D3B, EEF1B2, USF3, NCAM1, MMS22L, CCNQ,
ACMSD, CD47, HNF1B, CCDC77, CBLN4, LRRC46, ANGPT1, PKN3, ACP3, NCOA1, ANK2, PRXL2B, PNLIP, MTOR, ENTHD1, POLR3K, NOL9, PNPO, IQCH, PLBD2, ZNF180, KCNJ18, SGSM3, KIF26A, DCC,
UQCRH, ZC3H4, VPS4A, CLASRP, BCDIN3D, KCNK18, ZFYVE21, PRKAG1, ATG4C, NINJ2, RPS13, KCNJ16, LRP1B, ASPG, TFAP2D, INO80D, RSRC1, LRRIQ3, ADAM23, FUT9, GALNT16, ZFHX3, NSUN4, CCZ1B, MST1R,
CADM1, CCK, TNR, UBA7, RPTOR, LRRC41, FBLN2, ERBB3, ANAPC4, VEGFA, MMP17, TMEM38B, APOC3, MICAL3, LMOD1, RNH1, CHST8, GP2, GPSM3, RBM6, IFRD2, CCL3L1, BCL3, SBK1, SLC25A25,
REEP3, GALNT13, ATAD3B, DEPDC1, MAP2K5, LMX1B, USH1C, IL17RB, R3HDM2, PABPC1, HBM, EYS, AUTS2, HECTD4, CPNE4, GPR61, VPS13C, TMED6, GRIK1, CERT1, TAF4, ZFP64, YIPF7, EEIG1, NDUFS3,
CCL3, GRB10, PCSK1, KLF9, ACTRT2, KCNQ1, CDYL, MFAP3, MC3R, MAP2K3, ITIH4, MDFIC, VPS11, RMC1, HIVEP1, CFAP161, ELL2, POLR1D, DRD2, ANKS1B, TTC34, SHOX2, CTNNA2, STX1B, HMGA1,
REG3A, CMKLR2, MCTP2, SYT13, GIPC2, LYPLAL1, HES5, CBX1, IL27, PGPEP1, CPNE7, FUBP1, MACF1, SCN3A, SETDB1, CCL4L1, TBC1D3G, SULT1A2, ADCY9, ASMT, ZFR2, MC4R, KCTD19, SPMIP5, PTGES2,
RNF180, SLC38A3, PTPN11, WNT3, TFAP2B, SNX31, FPGS, CERS2, URAD, EHBP1, COBL, CACNA1B, DICER1, GOLGA3, BLTP3A, UBE3C, IGF2BP2, GRM4, FOXO3, MARK3, ZNF264, PXK, COBLL1, GNAT1, BTN1A1,
SLC35G2, CALB2, NQO1, HSD17B12, SNX27, IGIP, PIK3R3, BLOC1S3, CERCAM, KDM4C, RALYL, CUX2, ZBTB26, EDN1, CLIP1, KPNA6, ADAM19, CD2, MAP3K12, SPOCD1, AGBL4, SKAP1, RC3H2, MACROD1, NID2,
FAM234A, WNT7A, ERAP2, SPOCK1, SPATA24, R3HDM1, CKB, PDIA2, TMEM69, SSBP3, NTRK2, RAD52, PJA1, AKTIP, OR8U8, PRDX1, SELENOK, ZNF839, PRKG1, MST1, DNAJC18, GPRC5B, ANKS6, PIK3C2G, PUM2,
BCAM, GABRD, NCK1, FAAP20, HBZ, ANKRD9, SLC22A1, TLL1, MON1A, MAP3K19, SNRNP25, CCNE1, GOLPH3L, PLG, FAM120AOS, ALK, ASB4, LNX2, CRACR2B, AKIP1, HS3ST5, VEPH1, KCNG3, DENND2B, TGFBRAP1,
GNAI2, HOXB1, BBLN, PAX7, STING1, PNLIPRP2, RBBP6, CKM, NEK4, PNLIPRP1, PRR15L, NLRC3, FAIM2, TTLL7, FAAH, ADPGK, NFE2L3, ACAP2, CDK11B, DGKG, MTRF1L, CALCRL, TNFAIP8L2-SCNM1, ZNF229, USP37,
FASTKD2, RER1, HHIP, MARCHF6, MSRA, COQ4, SET, PRPF6, SLC24A5, HYAL3, RAB27B, MLXIP, CREBRF, GNAT2, KDELR2, BORCS7, KLC3, DEFB112, CBLC, ARHGDIG, RIT1, ZNF646, GON7, ENTPD6, LRCOL1,
KAZN, B4GALNT3, CUTA, CINP, TIFA, YWHAZ, APOA1, PARD3B, ZNF101, ZNHIT3, PDE10A, CTSK, CELA2B, EXOC3L2, ALKAL2, SLC35E2B, NATD1, PIP5K1A, DHRS11, KCNH5, PRKCZ, NPEPPS, CLPTM1, IQCK, SH2B1,
LRP1, DNAJB4, RAD23B, FAM241A, COL25A1, WBP1L, RAC1, HUWE1, SYNGAP1, L3MBTL3, POC5, RASAL1, TRAFD1, MRPL10, CSPG5, TSC22D1, PROB1, TOMM40, CACNA2D3, OAS2, CFAP73, AMN, GPR45, PAX6, SMG6,
RGS7BP, LRRC7, SH2B3, ABCC8, PRR5-ARHGAP8, POLR2M, FAM220A, PDX1, PEF1, WDR90, BMP2, CDK9, CYSTM1, ZNF578, MLN, DDIT4, RRP12, DDX54, PDILT, SERPINA3, SH3YL1, LINGO2, PHF1, WNT9B, TUB,
FBXO5, PRIMA1, ADAMTSL1, COL6A5, IGSF11, SERINC2, RSPH10B2, RCOR1, DGKI, PTX3, CAST, GRAP2, GNGT1, TTC28, HDAC11, NSF, PIK3C2A, NOC4L, DMBX1, CLVS1, TBKBP1, ZRANB3, HAS3, DOCK1, PCDH17,
POU3F3, RBM5, TRIM8, TRIM65, INKA1, TECPR2, LHX5, SLC7A6, CDC123, RPL6, KLHL27, FTO, CFAP20DC, CXCR4, PRKD1, CSMD3, R3HCC1L, VTI1A, RTN4RL1, REXO1, RBFOX3, CPEB4, HS6ST3, FLT1, PACSIN1,
PTBP2, BHLHE22, NUPR1, NPC1, DUSP26, DMXL2, SGCZ, BSN, CYP7B1, PDZD8, AVL9, MINDY1, SNTG2, GPR26, BAK1, NOVA1, PMAIP1, PDE1C, SLC22A2, AKAP6, KIAA1328, METTL8, SLC8B1, ADTRP, PNLIPRP3,
PTP4A2, ETF1, CABP5, ZNF804B, FGFR2, ATG4B, ACAD10, MMP23B, UQCC2, TRAF3, COA8, HLA-DRB1, TBX15, KIAA0586, DNMT3A, COL4A4, ALDH2, NOB1, INKA2, LUZP1, SHISAL2B, ZC3H11B, ARNT2, ATP6V1G3, TRUB2,
ATP6V0E1, SLC39A8, TMEM163, KCNK3, RHBDL1, UNC79, KIFC1, GABPB2, ADARB1, FBXL17, PGAP6, TMEM52, ERAP1, CELF1, KRT85, NAIF1, MRPL28, RFX5, ERC1, SEMA6D, GCNT4, IRX3, VIRMA, ERP29, EIF3H,
IL3, CDK5RAP3, HOXB4, SEMA6A, SEMA3F, PDZRN4, RASAL2, PAPPA2, DNAJC3, CDHR4, PRKN, APOBEC1, RPS18, PTRHD1, DYNAP, SHISA4, IP6K3, NME4, APOA4, HNF4G, PRKCE, KSR2, KAT8, CDC27, APEH,
DMRTA1, KCNH2, HTR3D, UBE2D2, DTHD1, MYL4, ADCY5, IFI6, QPCT, CYLD, ZWILCH, PLEKHF1, CDKAL1, USP22, COG8, CCDC17, LURAP1, STON1-GTF2A1L, INO80E, ANKRD31, ECE2, GNPDA2, DAG1, HOXB2, FAM120A,
TLNRD1, KCNC1, ZDHHC12, CDH7, ATAD3A, TKT, PURA, NRXN3, LEMD2, ZNF502, FIGN, TENM2, TBC1D3H, MRPL3, SLC30A8, SNTB2, SIK3, DNM1, FGR, MZB1, ZNF133, TUFM, PUS1, CNTNAP2, TBX21,
PRMT7, LYSET, SLC18A2, RITA1, TMEM98, TNFAIP2, XRCC3, B3GALNT2, EFCAB13, PNOC, FSHB, PVR, MCHR1, MAST2, DTNB, NRG2, GAB2, OR4C15, SKI, ZNF687, ATP2A1, EFR3B, DAGLB, DYTN, UBR7,
SPAG16, RGS11, PAIP2, IQSEC1, CWC22, ARAP1, FANCL, ELOVL4, CCL4L2, AK5, SWI5, CHDH, TIPE2, ZC3H12C, TRAK1, LYZL4, SDC1, RPGRIP1, GOSR2, CALCR, SDS, GALNT9, AKR1A1, NEGR1, SLC22A3,
ELAVL4, RABEP1, METAP1D, FOXP2, AGBL2, SIGLEC9, ANXA9, OAS3, WDR46, VGLL4, FNBP4, CFAP251, ERICH3, SYT11, SPTAN1, ST6GALNAC4, FPGT-TNNI3K, SLC22A17, OR5V1, SUFU, ICOS, RGS17, SOX5, CYTH3, CNTN1,
SPRY4, LPA, ARNT, BRINP3, ZBTB10, HBA2, DNASE1, RAB3GAP1, APOBR, ITIH1, CBLN1, ETV5, ANKK1, AK1, COPZ2, TTC12, HIF1AN, PSD2, INTS15, TLR4, STK33, NUTM2F, LSM14A, EFNA5, PIGW,
PDF, TMEM11, CTBP2, PAX8, CENPO, ZCCHC17, ATXN2L, RABGAP1, CD19, OR4A5, GNB1, CCDC171, WWP2, ANKRD26, GALNT10, RSPH10B, NTAN1, RIT2, REG1B, DCP1A, PPP1R37, SEC16B, PAN3, RGS18, GFRAL,
LSMEM2, TCTN1, QPCTL, NEUROG2, FABP3, BMAL1, IGSF23, EIF5, TMEM39B, HTR1A, ZGRF1, RBFOX1, TMEM240, MASP2, P2RX2, TMEM18, POP4, PHETA1, MESD, MYOD1, CGN, ACOX1, SCARB2, KIZ, UBE2E3,
STXBP6, ZNF608, ELP3, PDXDC1, CEACAM20, IL16, CACNA1D, URI1, CHGA, ST6GALNAC6, IFNGR1, MACROD2, STAG1, IP6K1, NPBWR2, ITPR3, EXOC6, CRTC1, PAX2, NUP160, UBXN4, CSNK1G2, EIF3F, TYW3, ALCAM,
RNF103-CHMP3, GABRB3, ITIH3, MRTFA, TRA2B, GPBP1L1, MEX3B, SLIT2, KHDRBS1, ERBB4, DARS1, SEMA6C, GAPVD1, BPTF, BBS4, CCNL1, TMEM212, SPOUT1, CEP120, ACTR8, ATXN2, PRKD3, USP53, GBE1, DENND1A,
DNAJB6, PRSS16, ZNF45, GRP, MATR3, ZPBP, TNNI3K, ADSL, UGGT2, TRIM66, MAS1, SYDE2, ELAVL2, ITPK1, RASA2, HLA-DRA, ROPN1L, LRFN2, CCDC146, EXOC3L4, FRAT2, VWA1, RIC3, ASTN2, GIPR,
PSMB4, CTSS, ZNF536, ZBTB7B, POMC, TAL1, ADAMTS16, FPGT, JADE2, SFSWAP, GGNBP2, MEF2C, VIP, TNRC6B, IL13RA1, SV2C, LSM5, POGZ, COL16A1, GABRA5, DDX20, KPNB1, HOXB3, GPR101, CAPN15,
LARP7, MTCH2, HBA1, ASCL3, TUFT1, MRM1, PSMD4, RPUSD1, PPP1CB, PDS5B, AXIN1, CACNB2, MAPKAP1, RAD54L, PRDM6, POMGNT1, CDX2, PPP1R13B, MDH1B, ETS2, REG1A, DNAJC13, ECE1, ILRUN, RCAN2,
TDRD9, SLC23A1, TMEM161B, TINAGL1, MCRIP2, KLHL32, NUFIP1, NECTIN2, TSGA13, GRID2IP, RNF123, SP6, PSME4, CDC42BPB, REG3G, MYEOV, MTIF3, ACHE, SACK1F, HLA-DQA2, IGF2R, TAOK2, NASP, CLMN, CCNT2,
NDUFS1, RABEP2, RAB21, PI4KB, TNFRSF14, PLEKHA7, HERC4, CHTF18, DECR2, BACE2, UBE2R2, NIP7, DLG2, B3GALT4, GSX1, EPB41L4B, HLA-DQA1, RD3L, RORA, LHCGR, MARK4, CCDC34, ENO4, TERF2, HSD17B10,
VWC2, AMBRA1, NFIX, UPK3B, LONRF2, ENG, NRXN2, SERGEF, CALML6, OSBPL7, LMO1, GLE1, CADM2, APOL5, SNPH, GOLGA2, TMEM160, RPH3A, VSTM2B, BUD13, ODF2, NAA25, COL19A1, RARB, BRAP,
HNRNPLL, HCRTR1, BCL2L2-PABPN1, LAMA2, ZDBF2, AATF, MOAP1, RPAIN, DPYD, CRYZ, FIGNL1, TCF12, ADCY3, ARHGAP8, TRMT61A, SEPTIN9, SNRNP40, DUSP9, HHEX, FNDC10, EIF2AK4, RASGEF1B, DDC, DMD, RAI1,
APOC1, PABPN1, RHOT2, SSU72, CYB5B, GPR21, KDM5A, TMEM72, ZER1, CLEC18A, LOXL4, MORN1, UTP4, GK5, CHD9, GRB14, ERCC1, SKOR1, PLCH2, NTNG1, COPS8, HLA-DRB5, PRAMEF1, VAX1, FLT3,
MYO19, ATP5MJ, MSLN, PEX10, RPL27A, NUCKS1, TMEM116, RAPGEF3, HYAL2, BNIPL, PSMD2, KLC1, HIP1R, CRB2, POLE, SMIM29, SLC28A3, DTX1, ANKRD46, GABRG1, CXXC5, SYNE3, MUSK, KCTD15, ZSWIM6,
HSPA12A, NKAIN1, RCN1, DYNC2I2, RFX3, DNAJC27, AKR1E2, WARS2, FRRS1L, POU2AF2, GOLGA5, PATJ, RHBDF1, ULK1, FOXN3, NT5C2, TCF20, KNTC1, SYPL2, SH3RF1, PCNX2, CHTF8, TFEC, NUCB2, UNC5D,
ECSCR, RBM19, SEMA4D, MCM6, UBQLN4, APOA5, APOE, CAMK1D, TBC1D3C, MRPS9, NADK, IKZF1, SLC38A11, DIAPH3, KCNJ12, CCL4, MAPKAPK5, MYCT1, PIP5KL1, SNX11, FHIT, ZNF853, BTBD7, SYNE1, ZNF706,
CDK11A, ADGRB3, ASCC1, TCF7L2, STK39, MIB2, MAGI2, KIF16B, CPS1, SLC22A11, DDX42, ZNF169, MMEL1, NPAS3, ACP1, HORMAD1, STRBP, CRB1, ZNF12, DDX51, LHX1, PJA2, HIP1, ZDHHC4, ALPK1,
SINHCAF, CEMIP, NCR3LG1, NAV1, EI24

Gene set: BODY MASS INDEX
